HP_ARTERITIS
Homo sapiens, MSigDB 2026.2.Hs, Human Phenotype Ontology

Arteritis. Arterial inflammation. [https://orcid.org/0000-0002-0736-9199]

Exact source: HP:0012089

Members (6):
DNM1L HLA-B HYOU1 IL12B MLX UBA1
